# MP_ABNORMAL_SYNOVIAL_PANNUS_FORMATION

Organism: Mus musculus
Source: MSigDB 2026.2.Mm, Mammalian Phenotype Ontology

any anomaly in the formation of a structure composed of neovascular tissue, proliferating synovial cells, inflammatory cells, and cellulose that has tumor-like features and is located above the synovial lining of a joint

Members (9):
Tnfsf10, Tnf, Tarm1, Ltb4r1, F2, Zfp36, Fas, Il1r2, Sod3

Exact source: MP:0014701
